# spastic ataxia 2

Organism: Homo sapiens
Source: Rat Genome Database disease ontology annotations
Evidence codes: EXP inferred from experiment; IAGP association of genotype and phenotype

A spastic ataxia that is characterized by cerebellar ataxia, spasticity and peripheral neuropathy in the first two decades of life, has material basis in homozygous mutation in the KIF1C gene on chromosome 17p13.

Genes annotated directly (1):
- KIF1C (kinesin family member 1C): EXP from CTD; IAGP from ClinVar; IAGP from OMIM; 5 more

Identifier: DOID:0050941
Synonyms: spastic ataxia 2, autosomal recessive; SPAX2
Parent terms: is a autosomal recessive disease; is a spastic ataxia; is a hereditary spastic paraplegia
